positive regulation of isotype switching to IgG isotypes
Sus scrofa, Gene Ontology annotations

Any process that activates or increases the frequency, rate or extent of isotype switching to IgG isotypes.

Identifier: GO:0048304
Synonyms: positive regulation of class switch recombination to IgG isotypes; positive regulation of class switching to IgG isotypes; positive regulation of isotype switch recombination to IgG isotypes; up regulation of isotype switching to IgG isotypes; up-regulation of isotype switching to IgG isotypes; upregulation of isotype switching to IgG isotypes
Parent terms: is a positive regulation of isotype switching; is a regulation of isotype switching to IgG isotypes
Regulates: positively regulates isotype switching to IgG isotypes
Aspect: biological process
Evidence codes: IEA electronic annotation

Genes annotated directly (3):
- MSH2 (mutS homolog 2): involved in, IEA
- PAXIP1 (PAX interacting protein 1): involved in, IEA
- PMS2 (PMS1 homolog 2, mismatch repair system component): involved in, IEA
